# TUHR4TKB

Organism: Homo sapiens
Source: Harmonizome dataset CCLE Cell Line Gene Expression Profiles
Set type: cell line
Association: gene-cell line associations by differential expression of gene across cell lines
Measurement: gene expression by microarray

A immortal human kidney-derived cell line cell that has the characteristics: Japanese renal carcinoma cells. Cell growth is slow. (Cell Line Ontology, CLO_0050898)

High expression (179):
SLC15A4, KRABD3, COXFA4L2, NPPB, EGOT, RASSF4, C5orf15, FABP7, RRAD, CARD10, ARRDC3, POLM, PFKP, RAB42, KIAA1191, RNASET2, TNIP1, TNFSF10, DEPP1, ERGIC1, AK4, LOC729970, EGLN3, IFFO2, OR2H1,
APOL1, IKBIP, SNX33, SYNPO, CYB5A, RBCK1, RDH13, DOP1B, ADAP2, UBR4, EDN1, RARRES2, SLC2A1, ANKLE2, FAM149A, SYT13, SEMA5B, ANKRD33B, SCARB1, KCTD11, SPAG4, CNDP2, GCK, C5orf46, ALPK2,
CA9, ZNF395, HNF1B, FAM50B, TTC1, PSMB2, PPP1R3B, EFNA5, PDZK1IP1, XPC, ABLIM3, GAL3ST1, OR12D2, DRAM1, MACROD2, PORCN, NMT1, DERA, SLC3A1, DTD1, LINC00312, DUSP1, STAC, TMEM234, VCAM1,
STAMBP, SPINK13, MIR22HG, ADAMTS9-AS2, GNS, SLC6A8, HSPA12A, MBD5, LFNG, TM2D1, TMX3, KNDC1, RASGEF1C, BIVM, SPATA18, ENPP3, GPN1, RPS27L, KCNE5, TNFAIP6, PAPLN, PIGT, FABP6, MTCL1, HOATZ,
UGCG, ABHD12, BHLHE40, RIC8B, TMEM44, GGTLC1, FLJ45513, HPCAL1, TBC1D9B, CALHM6, TNFRSF10D, NOL3, PHPT1, NCKAP5, LRRN4, MYO1C, FLG, IL6, DENND2A, TLR3, ZNF83, SEC14L2, CRYZ, P4HA2, ABCA17P,
ENPEP, BICD1, RIPOR1, TGOLN2, GUCA1C, NR3C1, NUAK2, PLOD2, MMAB, PTPN14, SLC22A4, EDEM2, PTCHD4, P2RX4, SERPINE1, ADPRS, MMP7, RGS12, KDSR, MRAS, HS1BP3, RAB9B, CFAP96, MB21D2, NDRG1,
ENO2, LMCD1, MIOX, TLCD3A, CLEC4E, IRS2, CA12, BHMT2, SEC22A, ALPK3, IL15RA, ACSM5, PARD3, ADAMTSL3, LOC100506498, RBBP9, CDS2, SIRPA, CNN3, POGLUT2, ENTREP2, CRYZL1, BICC1, UGT2A3, PDE10A,
PPP2R3A, JAG1, DNAAF9, NSFL1C

Low expression (215):
NLRP7, EGFEM1P, LINC02693, MRPL36, TCEAL2, RTRAF, CCDC12, ERH, RBM25, NAT16, LARS2, CLXN, C10orf71, SUPT16H, NGDN, LINC00299, AHSA1, PINX1, CPSF2, HECTD1, PPP4R2, EIF1B, NDUFS6, DDX24, IL36RN,
TAS2R5, TIMM9, SHD, METTL3, ANKRD35, ORC5, STRN3, MARK3, RFX3, ZNF589, LOC100505664, CNIH1, CLPTM1L, AADAC, FANCM, H2AC17, TAS2R41, PPP2R5C, G2E3, MIS18BP1, PRR19, YY1, ABCA7, XYLB, SNRK,
HMGA1, ATP6V1B1, MAPK1IP1L, WDR62, OLFM2, CCDC70, SPN, TMEM132D, GTF2A1, SLC18A1, DNASE2B, PRB3, INSM1, PBRM1, PNN, GLRX5, PROCA1, DAZL, GSTCD, FLRT1, ULBP1, WDR6, LOC100507201, RCOR1, TMPRSS12,
HPD, MNAT1, PKD2L1, BRF1, SIGLEC16, TOX4, SULT1C4, ABCC6, CCL23, PARP2, VRK1, CYP2A6, KIAA0586, PANX3, PROK2, GDF3, SLITRK1, SCFD1, MAPT-AS1, WDR82, COL25A1, FAM110D, CNTN4, EIF5, GLRA1,
RAD54L2, CD86, FAM217A, CDC25A, RPP14, LINC00482, LY86-AS1, RBM5, KCND2, ESRRB, EMC9, YLPM1, SOCS4, SLC17A8, RNASE11, LOC647323, ZNF34, HOXA11-AS, CHAT, SEMG2, SPCS1, CELF5, FBXO33, MAGEB3, ZC3H14,
KRT77, TRAPPC6B, MIA2, NEMF, ERN1, MRPL52, FLJ37201, NEK4, RALGAPA1, ANGEL1, AURKC, CEP128, ZPBP, SIAH3, GABRR3, ATG2B, TBX1, LOC100129098, LINC00092, SLC27A4, BRD9, GON7, ISCA2, GATA1, CT83,
PDPN, PAPOLA, TNR, C15orf61, ITIH3, OXA1L, GJB1, SEMA6C, ASPN, TUBGCP4, PCDHA3, OR51B6, PIP4P1, SLC10A4, NDUFB1, SMAD5-AS1, LOC284600, NKAIN2, MAX, TINCR, VCPKMT, TAS2R14, DMAC2L, PDCD1, UBR7,
NKTR, SCAP, MAGEC3, MEDAG, BRINP3, TMEM61, CCR10, LRFN4, DTD2, TTLL11, ATRIP, NELL1, DHX30, NME8, RPPH1, SSB, GMFG, CLUHP3, CENPE, SUN5, PAX5, L2HGDH, FUT6, LINC00421, CEMP1,
GARIN1B, PSMA3, PPIG, UMOD, RASD1, GRM2, SLC22A6, H1-0, RHOV, FAM184B, ARIH2OS, ATP5MJ, HMGCLL1, ING5, ATAD2
